Organism: Drosophila melanogaster
Source: Gene Ontology annotations
Aspect: biological process
Evidence codes: IMP mutant phenotype; TAS traceable author statement

Genes annotated directly (11):
- btd (buttonhead): involved in, TAS PMID:15382142
- en (engrailed): involved in, TAS PMID:15382142
- apt (apontic): involved in, IMP PMID:19282966
- gt (giant): involved in, TAS PMID:15382142
- Dfd (Deformed): involved in, IMP PMID:19282966
- hry (hairy): involved in, TAS PMID:15382142
- kn (knot): involved in, TAS PMID:15382142
- hb (hunchback): involved in, TAS PMID:15382142
- eve (even skipped): involved in, TAS PMID:15382142
- hh (hedgehog): involved in, TAS PMID:15382142
- gcm (glial cells missing): involved in, IMP PMID:19282966

Further genes annotated to more specific terms (2):
jing, pb

GO term: posterior head segmentation
Partitioning the posterior region of the insect head anlage into gnathal (mandibular, maxillary and labial) segments. Unlike the anterior head (procephalic) segments, formation of the posterior head (gnathal) segments occurs by a similar mechanism to trunk segmentation, where a cascade of gap genes, pair-rule genes and segment-polarity genes subdivide the embryo into progressively smaller domains.
Identifier: GO:0035289
Parent terms: is a head segmentation
Child terms with annotated genes: specification of segmental identity, labial segment (2); specification of segmental identity, maxillary segment (2)
